hsa-miR-3679-3p
Homo sapiens, Harmonizome dataset TargetScan Predicted Conserved microRNA Targets

Link: http://www.targetscan.org/cgi-bin/targetscan/vert_70/targetscan.cgi?mirg=hsa-miR-3679-3p
Set type: microRNA
Association: target gene-microRNA associations predicted using conserved miRNA seed sequences
Measurement: association by computational motif search

Genes (205):
LSAMP, CEMIP2, BACH2, LYPD6B, PPM1B, THRAP3, PIKFYVE, FUBP1, SEPTIN11, NSD3, GPR179, FST, FRAS1, CLTC, DCUN1D5, ILRUN, CPSF6, IGFBP3, HNRNPUL2, CDC27, SELENOT, GABARAPL1, NSD2, LURAP1L, HOXA10,
SRCAP, MGAT5B, MBOAT2, OGT, VTI1A, ARF6, MSL1, RBM4, GPBP1L1, TNS1, SPTLC2, VGLL2, EEF2K, UBE2K, UPF2, FKBP4, SLC16A6, ZDHHC17, HACD3, SSTR2, HDAC5, CSNK1D, NCOA1, IL16, SCN8A,
PCDH9, LOXL3, AKAP6, TMEM260, GLIS3, CCSER1, PDCD6IP, CSNK1E, LPGAT1, ZBTB18, STT3A, GRHL2, MOSMO, HOXB8, NFAT5, RNF44, SETBP1, GPAT4, TRERF1, ZBTB7B, CYP19A1, RRAGD, NPAS4, ELAVL2, CADM4,
LPIN3, GPR3, AGFG1, RALGPS2, MEIS2, RNF10, TMX1, MAPK10, BSN, HOXC4, PPP3R1, KMT2D, SMAD2, CHRNE, ARL6IP1, NMNAT2, COL9A2, TUFT1, MEIS1, TCF20, TNPO1, IGF2BP1, DNAJC14, IHH, CALN1,
PPP1R1A, TNS2, ZMYM2, KLHL14, PLXNA2, VGLL3, AP2B1, SRGAP2, INTS6, AFTPH, ECE1, VEGFA, ANAPC7, DNMT3B, HUWE1, POU3F2, PPP1R3B, SERBP1, CEP41, TRPM4, FAM120C, FGF9, SH2B1, DUSP5, TAOK1,
CPLX2, DCBLD2, PLCXD3, SRRM4, ADGRG4, STK38, NAV1, GRID1, HOXC10, WNT5A, PSME3, AK3, LGSN, ARHGAP36, IRF6, ADRA2B, SHISA9, NCBP3, RORA, PCDH19, LRP8, ERI3, TNFRSF8, SCAI, EMP2,
NPAS3, CASZ1, SGCD, KPNA4, GALNT1, RAB11FIP3, RAB4B, PLPPR5, VAPA, SEC62, ZNF385A, SRGAP3, UBN2, CACNA1E, HDGF, VAPB, PFN2, AMMECR1, WIPF2, ADGRA2, MED20, ADAMTS4, STRN, NRP2, SPOCK2,
FSTL4, BCL11A, CACNA1C, PODXL, BTG1, RAB22A, USP12, DTX4, TMEM33, GATA2, SLF2, PHF21A, PRKAB2, MAZ, INSR, PLAGL2, SYNGAP1, ZIC4, CLSPN, ANTXR1, FKBP5, HIF1AN, NOTCH2NLA, HNRNPU, LAMC1,
LPP, TUB, SRSF1, ONECUT2, CORO2A
